# 7-hydroxymethyl chlorophyll a reductase activity

Organism: Arabidopsis thaliana
Source: Gene Ontology annotations
Aspect: molecular function
Evidence codes: IBA biological aspect of ancestor; IDA direct assay; IEA electronic annotation

Catalysis of the reaction: 7-hydroxymethyl chlorophyll a + 2 reduced ferredoxin + 2 H+ chlorophyll a + 2 oxidized ferredoxin + H2O.

Genes annotated directly (1):
- HCAR (coenzyme F420 hydrogenase family / dehydrogenase, beta subunit family): enables, IDA PMID:21934147; IEA; IBA

Identifier: GO:0090415
Parent terms: is a oxidoreductase activity, acting on CH or CH2 groups, with an iron-sulfur protein as acceptor
